Organism: Homo sapiens
Source: Enrichr library Rummagene transcription factors
Set type: gene sets mined from supplementary tables of open-access papers
Resource: https://rummagene.com/

Genes (50):
- PIAS4 (protein inhibitor of activated STAT 4)
- RBCK1 (RANBP2-type and C3HC4-type zinc finger containing 1)
- RFPL1 (ret finger protein like 1)
- RCHY1 (ring finger and CHY zinc finger domain containing 1)
- COP1 (COP1 E3 ubiquitin ligase)
- PJA1 (praja ring finger ubiquitin ligase 1)
- RNF103 (ring finger protein 103)
- RANBP2 (RAN binding protein 2)
- PCGF2 (polycomb group ring finger 2)
- RNF11 (ring finger protein 11)
- PRKN (parkin RBR E3 ubiquitin protein ligase)
- RFPL4A (ret finger protein like 4A)
- RING1 (ring finger protein 1)
- PCGF3 (polycomb group ring finger 3)
- RNF111 (ring finger protein 111)
- RAD51 (RAD51 recombinase)
- RFPL3 (ret finger protein like 3)
- PIAS2 (protein inhibitor of activated STAT 2)
- PIAS1 (protein inhibitor of activated STAT 1)
- PELI2 (pellino E3 ubiquitin protein ligase family member 2)
- RFPL4AL1 (ret finger protein like 4A like 1)
- PJA2 (praja ring finger ubiquitin ligase 2)
- NOSIP (nitric oxide synthase interacting protein)
- PELI1 (pellino E3 ubiquitin protein ligase 1)
- RNF115 (ring finger protein 115)
- PAX6 (paired box 6)
- PEX2 (peroxisomal biogenesis factor 2)
- RBX1 (ring-box 1)
- RHOBTB3 (Rho related BTB domain containing 3)
- NHLRC1 (NHL repeat containing E3 ubiquitin protein ligase 1)
- OSTM1 (osteoclastogenesis associated transmembrane protein 1)
- PHIP (PHIP subunit of CUL4-Ring ligase complex)
- RBBP6 (RB binding protein 6, ubiquitin ligase)
- RFPL2 (ret finger protein like 2)
- PDZRN3 (PDZ domain containing ring finger 3)
- PML (PML nuclear body scaffold)
- PDZRN4 (PDZ domain containing ring finger 4)
- RC3H1 (ring finger and CCCH-type domains 1)
- RNF113A (ring finger protein 113A)
- PHRF1 (PHD and ring finger domains 1)
- PCGF5 (polycomb group ring finger 5)
- RC3H2 (ring finger and CCCH-type domains 2)
- PEX12 (peroxisomal biogenesis factor 12)
- RHOBTB1 (Rho related BTB domain containing 1)
- RAD18 (RAD18 E3 ubiquitin protein ligase)
- RNF114 (ring finger protein 114)
- RNF121 (ring finger protein 121)
- RNF123 (ring finger protein 123)
- NFXL1 (nuclear transcription factor, X-box binding like 1)
- RNF10 (ring finger protein 10)

Set: PMC5537703-MOL2-11-965-s002.docx-1-NFX1 NFX1
Study: PMC5537703
